Set: Fetal Development-L2-Intestine-Vascular Endothelial Cells
Species: Homo sapiens
Database: Enrichr library Azimuth 2023
Set type: marker genes of a cell type
Resource: https://azimuth.hubmapconsortium.org/

Genes (9):
CALCRL, CEL, DIAPH2, FLT1, HSPG2, PLCB1, PLVAP, PTPRM, RASIP1
